GO term: gland morphogenesis
Species: Rattus norvegicus
Database: Gene Ontology annotations
Description: The process in which the anatomical structures of a gland are generated and organized.
Identifier: GO:0022612
Parent terms: is a animal organ morphogenesis; part of gland development
Child terms with annotated genes: salivary gland morphogenesis (35); hypophysis morphogenesis (3); mammary gland morphogenesis (64); prostate gland morphogenesis (31); seminal vesicle morphogenesis (1); liver morphogenesis (4)
Aspect: biological process
Evidence codes: ISO sequence orthology

Genes annotated directly (2):
- Msn (moesin): involved in, ISO
- Nherf1 (NHERF family PDZ scaffold protein 1): involved in, ISO

Genes annotated directly: acts upstream of or within, ISO (6):
Bcl2 Fgfr2 Gdf7 Hoxd13 Nkx2-3 Plag1

Shown not to apply (1):
- Ezr (ezrin): involved in, ISO

Further genes annotated to more specific terms (122):
- Ahr (aryl hydrocarbon receptor)
- Ar (androgen receptor)
- Areg (amphiregulin)
- Arg1 (arginase 1)
- Bmp4 (bone morphogenetic protein 4)
- Bmp7 (bone morphogenetic protein 7)
- Bsx (brain specific homeobox)
- Btrc (beta-transducin repeat containing E3 ubiquitin protein ligase)
- Capn1 (calpain 1)
- Cav1 (caveolin 1)
- Ccl11 (C-C motif chemokine ligand 11)
- Ccl2 (C-C motif chemokine ligand 2)
- Cd44 (CD44 molecule)
- Cdc42 (cell division cycle 42)
- Cdh1 (cadherin 1)
- Cp (ceruloplasmin)
- Crip1 (cysteine rich protein 1)
- Csf1 (colony stimulating factor 1)
- Csmd1 (CUB and Sushi multiple domains 1)
- Ctnnd1 (catenin delta 1)
- Cul3 (cullin 3)
- Cyp7b1 (cytochrome P450 family 7 subfamily B member 1)
- Dag1 (dystroglycan 1)
- Ddr1 (discoidin domain receptor tyrosine kinase 1)
- Duox2 (dual oxidase 2)
- Eda (ectodysplasin-A)
- Edar (ectodysplasin-A receptor)
- Egfr (epidermal growth factor receptor)
- Elf3 (E74 like ETS transcription factor 3)
- Epha2 (Eph receptor A2)
- Erbb2 (erb-b2 receptor tyrosine kinase 2)
- Erbb3 (erb-b2 receptor tyrosine kinase 3)
- Esr1 (estrogen receptor 1)
- Esr2 (estrogen receptor 2)
- Esrp1 (epithelial splicing regulatory protein 1)
- Esrp2 (epithelial splicing regulatory protein 2)
- Etv4 (ETS variant transcription factor 4)
- Fem1b (fem-1 homolog B)
- Fgf10 (fibroblast growth factor 10)
- Fgf7 (fibroblast growth factor 7)
- Fgf8 (fibroblast growth factor 8)
- Fgfr1 (Fibroblast growth factor receptor 1)
- Foxa1 (forkhead box A1)
- Frs2 (fibroblast growth factor receptor substrate 2)
- Fut1 (fucosyltransferase 1)
- Gli2 (GLI family zinc finger 2)
- Gli3 (GLI family zinc finger 3)
- Hoxa13 (homeo box A13)
- Hoxb13 (homeo box B13)
- Id4 (inhibitor of DNA binding 4)
- Igf1 (insulin-like growth factor 1)
- Igf1r (insulin-like growth factor 1 receptor)
- Igfbp5 (insulin-like growth factor binding protein 5)
- Il6 (interleukin 6)
- Kdm5b (lysine demethylase 5B)
- Lama1 (laminin subunit alpha 1)
- Lama5 (laminin subunit alpha 5)
- Lipa (lipase A, lysosomal acid type)
- Lrp5 (LDL receptor related protein 5)
- Lrp6 (LDL receptor related protein 6)
- Med1 (mediator complex subunit 1)
- Mmp2 (matrix metallopeptidase 2)
- Mst1 (macrophage stimulating 1)
- Msx2 (msh homeobox 2)
- Ncoa3 (nuclear receptor coactivator 3)
- Nfib (nuclear factor I/B)
- Nfkb1 (nuclear factor kappa B subunit 1)
- Nkx3-1 (NK3 homeobox 1)
- Nog (noggin)
- Notch1 (notch receptor 1)
- Notch2 (notch receptor 2)
- Nr3c1 (nuclear receptor subfamily 3, group C, member 1)
- Nrg3 (neuregulin 3)
- Nrp1 (neuropilin 1)
- Ntn1 (netrin 1)
- Pax3 (paired box 3)
- Pax6 (paired box 6)
- Pdgfb (platelet derived growth factor subunit B)
- Perp (p53 apoptosis effector related to PMP22)
- Pgr (progesterone receptor)
- Phb2 (prohibitin 2)
- Plxna1 (plexin A1)
- Plxnd1 (plexin D1)
- Pml (PML nuclear body scaffold)
- Polb (DNA polymerase beta)
- Prop1 (PROP paired-like homeobox 1)
- Ptch1 (patched 1)
- Pthlh (parathyroid hormone-like hormone)
- Rarg (retinoic acid receptor, gamma)
- Rln1 (relaxin 1)
- Robo1 (roundabout guidance receptor 1)
- Rxfp1 (relaxin family peptide receptor 1)
- Scrib (scribble planar cell polarity protein)
- Sema3a (semaphorin 3A)
- Sema3c (semaphorin 3C)
- Serpinb5 (serpin family B member 5)
- Sfrp1 (secreted frizzled-related protein 1)
- Sfrp4 (secreted frizzled-related protein 4)
- Shh (sonic hedgehog signaling molecule)
- Slc12a2 (solute carrier family 12 member 2)
- Slit2 (slit guidance ligand 2)
- Sostdc1 (sclerostin domain containing 1)
- Sox9 (SRY-box transcription factor 9)
- Src (SRC proto-oncogene, non-receptor tyrosine kinase)
- Stat5a (signal transducer and activator of transcription 5A)
- Stat6 (signal transducer and activator of transcription 6)
- Tbx2 (T-box transcription factor 2)
- Tbx3 (T-box transcription factor 3)
- Tet2 (tet methylcytosine dioxygenase 2)
- Tfap2c (transcription factor AP-2 gamma)
- Tgfb1 (transforming growth factor, beta 1)
- Tgfb2 (transforming growth factor, beta 2)
- Tgfb3 (transforming growth factor, beta 3)
- Tgfbr2 (transforming growth factor, beta receptor 2)
- Tgm2 (transglutaminase 2)
- Tnc (tenascin C)
- Tnf (tumor necrosis factor)
- Tp63 (tumor protein p63)
- Twsg1 (twisted gastrulation BMP signaling modulator 1)
- Vdr (vitamin D receptor)
- Wnt4 (Wnt family member 4)
- Wnt5a (Wnt family member 5A)
